PNPLA2
Homo sapiens, miEAA, NPInter mature

microRNAs (29):
hsa-miR-1972, hsa-miR-410-3p, hsa-miR-374a-3p, hsa-miR-212-5p, hsa-miR-182-3p, hsa-miR-21-3p, hsa-miR-374b-3p, hsa-miR-376b-3p, hsa-miR-518a-3p, hsa-miR-449a, hsa-miR-506-3p, hsa-miR-3180-3p, hsa-miR-148a-3p, hsa-miR-376a-3p, hsa-miR-130a-3p, hsa-miR-489-3p, hsa-miR-1182, hsa-miR-219a-5p, hsa-miR-3202, hsa-miR-449b-3p, hsa-miR-124-3p, hsa-miR-3196, hsa-miR-362-5p, hsa-miR-15a-3p, hsa-miR-425-5p,
hsa-miR-527, hsa-miR-4295, hsa-miR-3186-3p, hsa-miR-149-3p
